# Megalodactyly

Organism: Rattus norvegicus
Source: Rat Genome Database disease ontology annotations
Evidence codes: ISO sequence orthology

Genes annotated directly (1):
- Pik3ca (phosphatidylinositol-4,5-bisphosphate 3-kinase, catalytic subunit alpha): ISO from OMIM; ISO from ClinVar PMID:15016963

Identifier: DOID:9006085
Synonyms: Macrodactyly
Parent terms: is a Congenital Limb Deformities
